Organism: Homo sapiens
Source: miEAA, miRPathDB GO Biological process mature

microRNAs (22):
- hsa-miR-200a-3p
- hsa-miR-23a-3p
- hsa-miR-205-5p
- hsa-miR-630
- hsa-miR-302a-5p
- hsa-miR-203a-3p
- hsa-miR-576-5p
- hsa-miR-451a
- hsa-miR-548l
- hsa-miR-200c-3p
- hsa-miR-135a-5p
- hsa-miR-34a-3p
- hsa-miR-124-3p
- hsa-miR-22-3p
- hsa-miR-223-3p
- hsa-miR-6814-3p
- hsa-miR-26a-5p
- hsa-miR-135b-5p
- hsa-miR-214-3p
- hsa-miR-199a-3p
- hsa-miR-6872-5p
- hsa-miR-145-5p

microRNA set: positive regulation of osteoblast differentiation
